# sodium:bicarbonate symporter activity

Organism: Canis lupus familiaris
Source: Gene Ontology annotations
Aspect: molecular function
Evidence codes: IBA biological aspect of ancestor; IEA electronic annotation

Enables the transfer of a solute or solutes from one side of a membrane to the other according to the reaction: Na+(out) + HCO3-(out) = Na+(in) + HCO3-(in).

Genes annotated directly (2):
- SLC4A10 (solute carrier family 4 member 10): enables, IEA
- SLC4A5 (solute carrier family 4 member 5): enables, IEA

Genes annotated directly: enables, IBA; IEA (4):
SLC4A9, SLC4A8, SLC4A7, SLC4A4

Identifier: GO:0008510
Synonyms: sodium:hydrogencarbonate symporter activity
Parent terms: is a solute:sodium symporter activity; is a monoatomic cation:bicarbonate symporter activity
